Organism: Homo sapiens
Source: Harmonizome dataset HMDB Metabolites of Enzymes
Set type: metabolite
Association: protein-metabolite associations by manual literature curation
Measurement: association by literature curation

Genes (34):
- APOA1 (apolipoprotein A1)
- APOA4 (apolipoprotein A4)
- APOA5 (apolipoprotein A5)
- APOB (apolipoprotein B)
- APOC3 (apolipoprotein C3)
- APOE (apolipoprotein E)
- CD36 (CD36 molecule (CD36 blood group))
- CEL (carboxyl ester lipase)
- CES1 (carboxylesterase 1)
- CETP (cholesteryl ester transfer protein)
- CPT1A (carnitine palmitoyltransferase 1A)
- CPT1B (carnitine palmitoyltransferase 1B)
- CPT2 (carnitine palmitoyltransferase 2)
- DGAT1 (diacylglycerol O-acyltransferase 1)
- DGAT2 (diacylglycerol O-acyltransferase 2)
- LIPA (lipase A, lysosomal acid type)
- LIPC (lipase C, hepatic type)
- LIPE (lipase E, hormone sensitive type)
- LIPF (lipase F, gastric type)
- LIPG (lipase G, endothelial type)
- LPL (lipoprotein lipase)
- MGLL (monoglyceride lipase)
- MOGAT1 (monoacylglycerol O-acyltransferase 1)
- MOGAT2 (monoacylglycerol O-acyltransferase 2)
- MOGAT3 (monoacylglycerol O-acyltransferase 3)
- MTTP (microsomal triglyceride transfer protein)
- P4HB (prolyl 4-hydroxylase subunit beta)
- PLB1 (phospholipase B1)
- PNLIP (pancreatic lipase)
- PNLIPRP1 (pancreatic lipase related protein 1)
- PNLIPRP2 (pancreatic lipase related protein 2 (gene/pseudogene))
- PNPLA3 (patatin like domain 3, 1-acylglycerol-3-phosphate O-acyltransferase)
- PNPLA4 (patatin like domain 4, phospholipase and triacylglycerol lipase)
- SLC27A1 (solute carrier family 27 member 1)

Gene list: TG(20:3(5Z,8Z,11Z)/20:2n6/20:3(5Z,8Z,11Z))
Link: http://www.hmdb.ca/metabolites/HMDB51175
